adenosine to inosine editing
Escherichia coli K-12, Gene Ontology annotations

The conversion of an adenosine residue to inosine in an RNA molecule by deamination.

Identifier: GO:0006382
Parent terms: is a base conversion or substitution editing
Child terms with annotated genes: tRNA wobble adenosine to inosine editing (1)
Aspect: biological process
Evidence codes: IMP mutant phenotype

Genes annotated directly (1):
- tadA (tRNA adenosine(34) deaminase): acts upstream of or within, IMP PMID:28864459
